# Vissers-Bodmer syndrome

Organism: Rattus norvegicus
Source: Rat Genome Database disease ontology annotations
Evidence codes: ISO sequence orthology

A syndrome that is characterized by global developmental delay with variably impaired intellectual development, speech delay, motor delay, and behavioral abnormalities apparent from infancy and that has material basis in heterozygous mutation in the CNOT1 gene on chromosome 16q21.

Genes annotated directly (1):
- Cnot1 (CCR4-NOT transcription complex, subunit 1): ISO from OMIM; ISO from ClinVar PMID:23186163

Identifier: DOID:0081397
Synonyms: VIBOS
Parent terms: is a autosomal dominant disease; is a intellectual disability; is a syndrome; is a speech disorder
